TIR domain binding
Canis lupus familiaris, Gene Ontology annotations

Binding to a Toll-Interleukin receptor (TIR) domain of a protein. The TIR domain is an intracellular 200 residue domain that is found in the Toll protein, the interleukin-1 receptor (IL-1R), and MyD88; it contains three highly-conserved regions, and mediates protein-protein interactions between the Toll-like receptors (TLRs) and signal-transduction components.

Identifier: GO:0070976
Synonyms: Toll-Interleukin receptor domain binding
Parent terms: is a protein domain specific binding
Aspect: molecular function
Evidence codes: IEA electronic annotation

Genes annotated directly (1):
- MYD88 (MYD88 innate immune signal transduction adaptor): enables, IEA
